microRNA set: ATPase-coupled monoatomic cation transmembrane transporter activity (GO:0019829)
Species: Mus musculus
Database: miEAA, GO Annotations indirect mature

microRNAs (34):
mmu-miR-1187, mmu-miR-1198-5p, mmu-miR-136-5p, mmu-miR-190a-5p, mmu-miR-194-5p, mmu-miR-1954, mmu-miR-24-3p, mmu-miR-26a-5p, mmu-miR-290a-5p, mmu-miR-292a-5p, mmu-miR-297a-5p, mmu-miR-297b-5p, mmu-miR-297c-5p, mmu-miR-298-5p, mmu-miR-339-5p, mmu-miR-363-5p, mmu-miR-425-5p, mmu-miR-466a-5p, mmu-miR-466d-5p, mmu-miR-466e-5p, mmu-miR-466i-5p, mmu-miR-466k, mmu-miR-466l-5p, mmu-miR-466p-5p, mmu-miR-511-3p,
mmu-miR-541-5p, mmu-miR-706, mmu-miR-709, mmu-miR-712-5p, mmu-miR-873a-5p, mmu-miR-876-5p, mmu-miR-883a-3p, mmu-miR-883b-3p, mmu-miR-9-5p
